Set: increased lung adenocarcinoma incidence
Species: Mus musculus (genes given as human orthologs)
Database: Harmonizome dataset MPO Gene-Phenotype Associations
Link: http://www.informatics.jax.org/searches/Phat.cgi?id=MP:0002027
Set type: phenotype
Association: gene-phenotype associations from phenotyping studies of knockout mice
Measurement: association by various assays depending on phenotype

Genes (50):
DNA2 GPRC5A ROBO1 TNK1 POLD1 TPX2 DOK2 ATAD5 TGFBI BRAF MAD1L1 DOK3 SMG1 NUDT1 IFNG PRDM2 RASSF5 CDKN2C PPP2R1A TP73 NF1 BECN1 MAD2L1 MCM4 TP53
KRAS E2F1 PRDX1 BUB1B DNAI7 GPX7 DOK1 NF2 LMO7 HCK TRIM62 PLK3 NBN SRPX XPC MEN1 PRF1 HIC1 SCRIB RINT1 XPA LZTS1 EAF2 CDKN1B BIN3
